microRNA set: NONHSAG000539
Species: Homo sapiens
Database: miEAA, NPInter precursor

microRNAs (1):
hsa-mir-30c-1
